# G protein-coupled receptor heterodimeric complex

Organism: Mus musculus
Source: Gene Ontology annotations
Aspect: cellular component
Evidence codes: IBA biological aspect of ancestor; IEA electronic annotation; ISO sequence orthology; ISS sequence or structural similarity

A protein complex that contains two G protein-coupled receptors (GPCRs) of different subtypes. Formation of a GPCR heterodimer may alter the functional property of the GPCR.

Genes annotated directly (3):
- Gpr156 (G protein-coupled receptor 156): part of, IBA
- Gabbr1 (gamma-aminobutyric acid type B receptor subunit 1): part of, ISS; IBA; IEA; ISO
- Gabbr2 (gamma-aminobutyric acid type B receptor subunit 2): part of, ISS; IBA; IEA; ISO

Identifier: GO:0038039
Synonyms: G-protein coupled receptor heterodimer; G-protein coupled receptor heterodimeric complex; GPCR heterodimer
Parent terms: is a G protein-coupled receptor dimeric complex
